PKP1 (Saccharomyces cerevisiae): relations recorded in curated interaction databases

PKP1 interacts with ACO2 (IntAct) [PMID 16643908]; CCR4 (BioGRID) [PMID 29158339]; COX20 (IntAct) [PMID 16643908]; LSM1 (IntAct/BioGRID) [PMID 10900456]; PKP2 (IntAct/BioGRID) [PMID 18180296, 20489023]; SSA1 (IntAct) [PMID 19536198]; SSA2 (IntAct) [PMID 19536198].